Disease: mitochondrial complex IV deficiency nuclear type 7
Species: Homo sapiens
Database: Rat Genome Database disease ontology annotations
Description: A COX deficiency, benign infantile mitochondrial myopathy that has material basis in homozygous mutation in the COX6B1 gene on chromosome 19q13.12.
Identifier: DOID:0070494
Synonyms: MC4DN7
Parent terms: is a autosomal recessive disease; is a COX deficiency, benign infantile mitochondrial myopathy
Evidence codes: IAGP association of genotype and phenotype

Genes annotated directly (1):
- COX6B1 (cytochrome c oxidase subunit 6B1): IAGP from OMIM; IAGP from ClinVar PMID:25741868
